tRNA pseudouridine synthesis
Caenorhabditis elegans, Gene Ontology annotations

The intramolecular conversion of uridine to pseudouridine in a tRNA molecule.

Identifier: GO:0031119
Parent terms: is a pseudouridine synthesis; is a tRNA modification
Aspect: biological process
Evidence codes: IBA biological aspect of ancestor; IEA electronic annotation

Genes annotated directly (4):
- Y48C3A.20 (tRNA pseudouridine(55) synthase): involved in, IBA; IEA
- tag-124 (putative tRNA pseudouridine synthase tag-124): involved in, IBA
- Y73B6BL.29 (tRNA pseudouridine synthase): involved in, IBA
- pus-1 (Pseudouridylate synthase 1 homolog;tRNA pseudouridine synthase): involved in, IEA; IBA
